Organism: Homo sapiens
Source: CellMarker 2.0
Tissue: Undefined
Condition: normal

Marker genes (11):
- CD2 (CD2 molecule): review (PMID 33250080)
- KLF12 (KLF transcription factor 12): review (PMID 33250080)
- TCF4 (transcription factor 4): review (PMID 33250080)
- IL3RA (interleukin 3 receptor subunit alpha): reported as CD123; review (PMID 33250080)
- CD5 (CD5 molecule): review (PMID 33250080)
- AXL (AXL receptor tyrosine kinase): review (PMID 33250080)
- BCL11A (BCL11 transcription factor A): review (PMID 33250080)
- SIGLEC6 (sialic acid binding Ig like lectin 6): review (PMID 33250080)
- LYZ (lysozyme): review (PMID 33250080)
- CX3CR1 (C-X3-C motif chemokine receptor 1): review (PMID 33250080)
- SIGLEC1 (sialic acid binding Ig like lectin 1): review (PMID 33250080)

Cell type: AXL+ SIGLEC6+ dendritic cell, Undefined
Papers: Decoding the Heterogeneity of Human Dendritic Cell Subsets. Trends in immunology 2020 (PMID 33250080)
